Chemically-Induced Disorders
Homo sapiens, Rat Genome Database disease ontology annotations

Disorders caused by the intentional or unintentional ingestion or exposure to chemical substances such as PHARMACEUTICAL PREPARATIONS; NOXAE; and PESTICIDES.

Identifier: DOID:9008261
Synonyms: Chemically-Induced Disorder
Parent terms: is a disease
Child terms with annotated genes: substance-related disorder (784); Poisoning (760); Drug-Related Side Effects and Adverse Reactions (737)
Further genes annotated only to more specific terms: 1433
Evidence codes: EXP inferred from experiment

Genes annotated directly (12):
- ALB (albumin): EXP from CTD PMID:35999755
- IL6 (interleukin 6): EXP from CTD PMID:36108500
- HP (haptoglobin): EXP from CTD PMID:35999755
- C3 (complement C3): EXP from CTD PMID:35999755
- TNF (tumor necrosis factor): EXP from CTD PMID:36108500
- IL10 (interleukin 10): EXP from CTD PMID:36108500
- DPEP1 (dipeptidase 1): EXP from CTD PMID:35999755
- LTF (lactotransferrin): EXP from CTD PMID:35999755
- IL17A (interleukin 17A): EXP from CTD PMID:36108500
- IL1B (interleukin 1 beta): EXP from CTD PMID:36108500
- CFB (complement factor B): EXP from CTD PMID:35999755
- APOA4 (apolipoprotein A4): EXP from CTD PMID:35999755
